USH2A (Homo sapiens): relations recorded in curated interaction databases

USH2A interacts with BRCA1 (BioGRID) [PMID 22990118]; COL4A3 (HPRD) [PMID 14676276]; E2F1 (BIND) [PMID 15735762]; E2F2 (BIND) [PMID 15735762]; E2F3 (BIND) [PMID 15735762]; E2F4 (BIND) [PMID 15735762]; E2F5 (BIND) [PMID 15735762]; ESR2 (IntAct) [PMID 25604459]; FOXRED2 (IntAct/BioGRID) [PMID 22119785]; HDAC1 (BIND) [PMID 15735762]; KRT18 (HPRD) [PMID 276901]; MAPT (IntAct) [PMID 26402096]; METTL14 (BioGRID) [PMID 36597993]; MTF1 (BIND) [PMID 15735762]; PDZD7 (IntAct) [PMID 20440071]; PIAS1 (BioGRID) [PMID 34537242]; RB1 (BIND) [PMID 15735762]; RBL1 (BIND) [PMID 15735762]; RBL2 (BIND) [PMID 15735762]; USH1C (IntAct) [PMID 16301216].
USH2A is in a complex with ADGRV1 (IntAct/CORUM) [PMID 14681455, 25406310, 33193648]; PDZD7 (IntAct/CORUM) [PMID 14681455, 25406310, 33193648]; WHRN (IntAct/CORUM) [PMID 14681455, 25406310, 33193648].